Organism: Rattus norvegicus
Source: Rat Genome Database disease ontology annotations
Evidence codes: ISO sequence orthology

Genes annotated directly (1):
- Zfp687 (zinc finger protein 687): ISO from OMIM; ISO from ClinVar PMID:17576681

Disease: Paget disease of bone 6
A Paget's disease of bone that is characterized by adult onset of bone pain associated with polyostotic bone lesions primarily affecting the axial skeleton and that has material basis in heterozygous mutation in the ZNF687 gene on chromosome 1q21.
Identifier: DOID:0081369
Synonyms: Paget's disease of bone 6; PDB6; ZNF687-related condition
Parent terms: is a autosomal dominant disease; is a Paget disease of bone
